# social behavior (GO:0035176)

Organism: Homo sapiens
Source: miEAA, GO Annotations indirect mature

microRNAs (697):
hsa-miR-1298-3p hsa-miR-1236-3p hsa-miR-1277-5p hsa-miR-3136-5p hsa-miR-3184-5p hsa-miR-5588-3p hsa-miR-7150 hsa-miR-6807-5p hsa-miR-2114-5p hsa-miR-544a hsa-miR-520a-3p hsa-miR-3180 hsa-miR-4448 hsa-miR-765 hsa-miR-4472 hsa-miR-5193 hsa-miR-130b-3p hsa-miR-4672 hsa-miR-6749-3p hsa-miR-433-3p hsa-miR-22-3p hsa-miR-6800-5p hsa-miR-6838-3p hsa-miR-1243 hsa-miR-4271
hsa-miR-153-3p hsa-miR-142-5p hsa-miR-3667-3p hsa-miR-20a-5p hsa-miR-6895-3p hsa-miR-4731-5p hsa-miR-4747-5p hsa-miR-548f-3p hsa-miR-6873-5p hsa-miR-760 hsa-miR-1206 hsa-miR-548d-5p hsa-miR-5692a hsa-miR-218-5p hsa-miR-3119 hsa-miR-542-3p hsa-miR-369-3p hsa-miR-4639-3p hsa-miR-7160-5p hsa-miR-6766-5p hsa-miR-552-3p hsa-miR-5089-5p hsa-miR-548i hsa-miR-4790-3p hsa-miR-1287-5p
hsa-miR-454-5p hsa-miR-670-3p hsa-miR-520e-3p hsa-miR-5702 hsa-miR-6890-3p hsa-miR-4728-3p hsa-miR-6758-3p hsa-miR-193b-3p hsa-miR-509-3-5p hsa-miR-23b-3p hsa-miR-3652 hsa-miR-4533 hsa-miR-106b-5p hsa-miR-519a-3p hsa-miR-128-2-5p hsa-miR-6826-3p hsa-miR-376a-5p hsa-miR-302b-3p hsa-miR-744-5p hsa-miR-548ac hsa-miR-767-3p hsa-miR-6516-5p hsa-miR-224-3p hsa-miR-543 hsa-miR-548o-5p
hsa-miR-181b-5p hsa-miR-20b-3p hsa-miR-6074 hsa-miR-4428 hsa-miR-3180-3p hsa-miR-4446-5p hsa-miR-548au-3p hsa-miR-4644 hsa-miR-122-5p hsa-miR-29c-3p hsa-miR-1203 hsa-miR-4513 hsa-miR-138-5p hsa-miR-4729 hsa-miR-8054 hsa-miR-200c-5p hsa-miR-6131 hsa-miR-6758-5p hsa-miR-106a-5p hsa-miR-6511a-5p hsa-miR-548u hsa-miR-155-3p hsa-miR-16-5p hsa-miR-4504 hsa-miR-1468-3p
hsa-miR-548ar-5p hsa-miR-3198 hsa-miR-1913 hsa-miR-526b-3p hsa-miR-373-3p hsa-miR-1914-3p hsa-miR-548aj-5p hsa-miR-128-3p hsa-miR-6816-5p hsa-miR-4723-3p hsa-miR-6787-5p hsa-miR-593-5p hsa-miR-3127-3p hsa-miR-891a-3p hsa-miR-515-5p hsa-miR-1250-3p hsa-miR-6780b-5p hsa-miR-6892-3p hsa-miR-5006-3p hsa-miR-520c-3p hsa-miR-5589-5p hsa-miR-1207-5p hsa-miR-512-3p hsa-miR-298 hsa-miR-105-5p
hsa-miR-3650 hsa-miR-8085 hsa-miR-5196-3p hsa-miR-548av-3p hsa-miR-744-3p hsa-miR-136-5p hsa-miR-376c-5p hsa-miR-548n hsa-miR-371b-3p hsa-miR-152-3p hsa-miR-222-3p hsa-miR-4505 hsa-miR-103a-3p hsa-miR-370-5p hsa-miR-190a-3p hsa-miR-4667-3p hsa-miR-5197-3p hsa-miR-223-5p hsa-miR-4649-3p hsa-miR-5587-3p hsa-miR-1228-3p hsa-miR-7161-5p hsa-miR-6734-5p hsa-miR-1324 hsa-miR-301a-3p
hsa-miR-6806-5p hsa-miR-4796-3p hsa-miR-532-3p hsa-miR-204-5p hsa-miR-141-5p hsa-miR-32-5p hsa-miR-6815-5p hsa-miR-548ah-5p hsa-miR-3165 hsa-miR-548bb-5p hsa-miR-21-5p hsa-miR-603 hsa-miR-302f hsa-miR-548ad-5p hsa-miR-6849-5p hsa-miR-196a-5p hsa-miR-6748-5p hsa-miR-4467 hsa-miR-4797-5p hsa-miR-548ab hsa-miR-8066 hsa-miR-29a-3p hsa-miR-362-3p hsa-miR-4657 hsa-miR-455-3p
hsa-miR-6809-3p hsa-miR-874-3p hsa-miR-3065-3p hsa-miR-922 hsa-miR-508-5p hsa-miR-4478 hsa-miR-548bb-3p hsa-miR-4491 hsa-miR-6763-5p hsa-miR-3150a-3p hsa-let-7e-5p hsa-miR-4697-5p hsa-miR-1178-3p hsa-miR-548ay-5p hsa-miR-6507-3p hsa-miR-582-3p hsa-miR-375-3p hsa-miR-590-3p hsa-miR-5582-3p hsa-miR-5011-5p hsa-miR-221-3p hsa-miR-6826-5p hsa-miR-1470 hsa-miR-549a-3p hsa-miR-6848-5p
hsa-miR-6857-3p hsa-miR-6733-3p hsa-miR-4646-3p hsa-miR-940 hsa-miR-134-5p hsa-miR-16-1-3p hsa-miR-376b-5p hsa-miR-34a-5p hsa-miR-548b-5p hsa-miR-876-5p hsa-miR-485-5p hsa-miR-4328 hsa-miR-3192-5p hsa-miR-296-3p hsa-miR-548as-3p hsa-miR-92b-3p hsa-miR-4699-5p hsa-miR-363-3p hsa-miR-26b-5p hsa-miR-3124-3p hsa-miR-3158-5p hsa-miR-5707 hsa-miR-133a-5p hsa-miR-1915-5p hsa-miR-548p
hsa-miR-1537-5p hsa-miR-29a-5p hsa-miR-148b-3p hsa-miR-519e-5p hsa-miR-27a-3p hsa-miR-944 hsa-miR-29b-3p hsa-miR-374a-5p hsa-miR-6847-5p hsa-miR-4689 hsa-miR-6768-5p hsa-miR-520a-5p hsa-miR-5010-3p hsa-miR-297 hsa-miR-2110 hsa-miR-548h-3p hsa-miR-501-3p hsa-miR-2113 hsa-miR-3178 hsa-miR-6085 hsa-miR-6808-5p hsa-miR-4312 hsa-miR-5000-3p hsa-miR-769-5p hsa-miR-135b-3p
hsa-miR-4786-5p hsa-miR-6866-3p hsa-miR-939-5p hsa-miR-6756-5p hsa-miR-6891-5p hsa-miR-5690 hsa-miR-7113-3p hsa-miR-3675-3p hsa-miR-92a-1-5p hsa-miR-8060 hsa-miR-216b-3p hsa-miR-18a-5p hsa-miR-548av-5p hsa-miR-193a-3p hsa-miR-6880-5p hsa-miR-34b-5p hsa-miR-6720-5p hsa-miR-5196-5p hsa-miR-140-3p hsa-miR-3150b-3p hsa-miR-324-3p hsa-miR-579-3p hsa-miR-6764-5p hsa-miR-106b-3p hsa-miR-6832-3p
hsa-miR-7703 hsa-miR-548f-5p hsa-miR-1248 hsa-miR-7110-3p hsa-miR-1237-3p hsa-miR-4778-3p hsa-miR-642a-5p hsa-miR-4436a hsa-miR-1185-1-3p hsa-miR-3929 hsa-miR-1185-2-3p hsa-miR-5692b hsa-miR-203b-5p hsa-miR-20b-5p hsa-miR-629-3p hsa-miR-548d-3p hsa-miR-4779 hsa-miR-494-3p hsa-miR-1238-3p hsa-miR-139-3p hsa-miR-1825 hsa-miR-6781-5p hsa-miR-299-3p hsa-miR-1827 hsa-miR-30c-2-3p
hsa-miR-615-3p hsa-miR-574-5p hsa-miR-23a-3p hsa-miR-7154-5p hsa-miR-525-5p hsa-miR-4638-5p hsa-miR-144-3p hsa-miR-6884-5p hsa-miR-423-5p hsa-miR-3664-3p hsa-miR-498-5p hsa-miR-20a-3p hsa-miR-17-5p hsa-miR-889-5p hsa-miR-361-3p hsa-miR-524-5p hsa-miR-34c-5p hsa-miR-7151-3p hsa-miR-1180-3p hsa-miR-17-3p hsa-miR-382-5p hsa-miR-4530 hsa-miR-374c-3p hsa-miR-548as-5p hsa-miR-3118
hsa-miR-188-5p hsa-miR-6504-3p hsa-miR-10a-5p hsa-miR-7856-5p hsa-miR-655-5p hsa-miR-505-5p hsa-miR-1915-3p hsa-miR-491-5p hsa-miR-550b-3p hsa-miR-6791-5p hsa-miR-509-5p hsa-miR-3658 hsa-miR-6769b-3p hsa-miR-548c-5p hsa-miR-320a-3p hsa-miR-4743-5p hsa-miR-211-5p hsa-miR-3688-3p hsa-miR-1290 hsa-miR-6883-3p hsa-miR-6512-3p hsa-miR-6858-5p hsa-miR-6799-3p hsa-miR-4753-3p hsa-miR-6813-5p
hsa-miR-6840-3p hsa-miR-200b-3p hsa-miR-125a-5p hsa-miR-6792-5p hsa-miR-6815-3p hsa-miR-340-5p hsa-miR-6825-5p hsa-miR-1184 hsa-miR-3692-3p hsa-let-7f-2-3p hsa-miR-664b-3p hsa-miR-3678-3p hsa-miR-8059 hsa-miR-3201 hsa-miR-200a-5p hsa-miR-323a-3p hsa-miR-8071 hsa-miR-4302 hsa-miR-6848-3p hsa-miR-758-3p hsa-miR-217-5p hsa-miR-3659 hsa-miR-8076 hsa-miR-548am-5p hsa-miR-3688-5p
hsa-miR-2467-5p hsa-miR-660-3p hsa-miR-1343-5p hsa-miR-302d-3p hsa-miR-185-5p hsa-miR-302c-3p hsa-miR-7151-5p hsa-miR-718 hsa-miR-6804-5p hsa-miR-6833-3p hsa-miR-6499-5p hsa-miR-6893-5p hsa-miR-877-3p hsa-miR-125a-3p hsa-miR-4711-3p hsa-miR-10b-5p hsa-miR-377-5p hsa-miR-1910-5p hsa-miR-92a-3p hsa-miR-449b-5p hsa-miR-548au-5p hsa-miR-125b-5p hsa-miR-3183 hsa-miR-548aq-5p hsa-miR-501-5p
hsa-miR-425-5p hsa-miR-4791 hsa-miR-4290 hsa-miR-4735-3p hsa-miR-155-5p hsa-miR-1291 hsa-miR-1264 hsa-miR-6878-5p hsa-miR-6756-3p hsa-miR-671-5p hsa-miR-183-5p hsa-miR-5003-3p hsa-miR-7-2-3p hsa-miR-19b-3p hsa-miR-6790-5p hsa-miR-510-5p hsa-miR-522-3p hsa-miR-3144-3p hsa-miR-548g-5p hsa-miR-3654 hsa-miR-3928-5p hsa-miR-520h hsa-miR-663a hsa-miR-4418 hsa-miR-412-3p
hsa-miR-93-5p hsa-miR-6069 hsa-miR-5692c hsa-miR-3609 hsa-miR-4653-3p hsa-miR-1323 hsa-miR-4439 hsa-miR-18a-3p hsa-miR-26a-5p hsa-miR-548aw hsa-miR-5589-3p hsa-miR-6867-5p hsa-miR-559 hsa-miR-6515-3p hsa-miR-4768-5p hsa-miR-627-3p hsa-let-7b-5p hsa-miR-4455 hsa-miR-6865-5p hsa-miR-7853-5p hsa-miR-3940-3p hsa-miR-3130-3p hsa-miR-409-5p hsa-miR-6849-3p hsa-miR-548g-3p
hsa-miR-6740-5p hsa-miR-6079 hsa-miR-5787 hsa-miR-6828-5p hsa-miR-4793-3p hsa-miR-4433a-5p hsa-miR-4710 hsa-miR-6806-3p hsa-miR-6855-3p hsa-miR-4694-3p hsa-miR-4471 hsa-miR-372-3p hsa-miR-2467-3p hsa-miR-4755-5p hsa-miR-6822-5p hsa-miR-548ak hsa-miR-124-3p hsa-miR-4795-5p hsa-miR-548ar-3p hsa-miR-6731-5p hsa-miR-21-3p hsa-miR-127-5p hsa-miR-181a-5p hsa-miR-8485 hsa-miR-99b-5p
hsa-miR-301a-5p hsa-miR-190b-5p hsa-miR-377-3p hsa-miR-6818-5p hsa-miR-4320 hsa-miR-6499-3p hsa-miR-491-3p hsa-miR-4784 hsa-miR-6750-5p hsa-miR-6722-5p hsa-miR-616-5p hsa-miR-6817-3p hsa-miR-3665 hsa-miR-7162-3p hsa-miR-1237-5p hsa-miR-4252 hsa-miR-657 hsa-miR-519d-3p hsa-miR-3175 hsa-miR-492 hsa-miR-6837-3p hsa-miR-548h-5p hsa-miR-130a-5p hsa-miR-4684-5p hsa-miR-652-5p
hsa-miR-520d-3p hsa-miR-6831-3p hsa-miR-6086 hsa-miR-6871-3p hsa-miR-6804-3p hsa-miR-1282 hsa-miR-4323 hsa-miR-4666b hsa-miR-214-3p hsa-miR-367-3p hsa-miR-3202 hsa-miR-630 hsa-miR-150-5p hsa-miR-130a-3p hsa-miR-1307-3p hsa-miR-135a-5p hsa-miR-4468 hsa-miR-302a-5p hsa-miR-4423-3p hsa-miR-607 hsa-miR-7-1-3p hsa-miR-512-5p hsa-miR-2682-5p hsa-miR-548z hsa-miR-4292
hsa-miR-1908-5p hsa-miR-107 hsa-miR-8077 hsa-miR-3167 hsa-miR-4713-5p hsa-miR-4795-3p hsa-miR-6501-3p hsa-miR-4722-5p hsa-miR-6885-3p hsa-miR-6718-5p hsa-miR-4433b-5p hsa-miR-4272 hsa-miR-342-3p hsa-miR-4725-3p hsa-miR-6788-5p hsa-miR-3171 hsa-miR-106a-3p hsa-miR-6512-5p hsa-miR-6775-3p hsa-miR-6128 hsa-miR-3621 hsa-miR-4763-3p hsa-miR-6843-3p hsa-miR-484 hsa-miR-302e
hsa-miR-30c-1-3p hsa-miR-638 hsa-miR-6510-5p hsa-miR-1304-5p hsa-miR-181c-5p hsa-miR-619-5p hsa-miR-548o-3p hsa-miR-5189-3p hsa-miR-4709-3p hsa-miR-6846-5p hsa-miR-548k hsa-miR-6867-3p hsa-miR-576-3p hsa-miR-4503 hsa-miR-1205 hsa-miR-4309 hsa-miR-665 hsa-miR-548y hsa-miR-548e-3p hsa-miR-449c-5p hsa-miR-486-5p hsa-miR-5088-3p hsa-miR-5590-3p hsa-miR-34a-3p hsa-miR-130b-5p
hsa-miR-4736 hsa-miR-4706 hsa-miR-595 hsa-miR-200c-3p hsa-miR-548a-5p hsa-miR-5194 hsa-miR-6738-5p hsa-miR-548w hsa-miR-4285 hsa-miR-4257 hsa-miR-6873-3p hsa-miR-3190-3p hsa-miR-520g-3p hsa-miR-4306 hsa-miR-548x-5p hsa-miR-7114-5p hsa-miR-5693 hsa-miR-7855-5p hsa-miR-937-5p hsa-miR-4726-3p hsa-miR-766-3p hsa-miR-301b-3p hsa-miR-1276 hsa-miR-4685-3p hsa-miR-5580-3p
hsa-miR-6802-5p hsa-miR-8087 hsa-miR-7976 hsa-miR-1257 hsa-miR-548ae-5p hsa-miR-153-5p hsa-miR-6077 hsa-miR-18b-5p hsa-miR-567 hsa-miR-4752 hsa-miR-186-3p hsa-miR-4658 hsa-miR-338-3p hsa-miR-6792-3p hsa-miR-302a-3p hsa-miR-1227-3p hsa-miR-27b-3p hsa-miR-19a-3p hsa-miR-514b-5p hsa-miR-519c-3p hsa-miR-3671 hsa-miR-449a hsa-miR-26a-2-3p hsa-miR-6506-5p hsa-miR-548a-3p
hsa-miR-192-3p hsa-miR-520b-3p hsa-miR-4447 hsa-miR-4796-5p hsa-miR-24-3p hsa-miR-942-5p hsa-miR-3173-5p hsa-miR-6083 hsa-miR-335-5p hsa-miR-200a-3p hsa-miR-141-3p hsa-miR-4283 hsa-miR-4433a-3p hsa-miR-5011-3p hsa-miR-520d-5p hsa-miR-548j-5p hsa-miR-494-5p hsa-miR-548ap-5p hsa-miR-6507-5p hsa-miR-329-3p hsa-miR-3126-3p hsa-miR-3681-5p hsa-miR-1910-3p hsa-miR-1247-5p hsa-miR-374b-5p
hsa-miR-1271-5p hsa-miR-96-5p hsa-miR-7-5p hsa-miR-4287 hsa-miR-216a-5p hsa-miR-4488 hsa-miR-429 hsa-miR-6736-3p hsa-miR-4433b-3p hsa-miR-518c-3p hsa-miR-4430 hsa-miR-2116-3p hsa-miR-182-5p hsa-miR-92a-2-5p hsa-miR-6754-3p hsa-miR-3691-5p hsa-miR-4536-5p hsa-miR-548az-3p hsa-miR-3196 hsa-miR-25-3p hsa-miR-3934-5p hsa-miR-4695-5p hsa-miR-6808-3p hsa-miR-186-5p hsa-miR-410-3p
hsa-miR-8056 hsa-miR-6856-5p hsa-miR-128-1-5p hsa-miR-4469 hsa-miR-511-3p hsa-miR-146b-3p hsa-miR-3173-3p hsa-miR-4444 hsa-miR-2276-5p hsa-miR-4663 hsa-miR-3663-5p hsa-miR-571 hsa-miR-7156-3p hsa-miR-101-3p hsa-miR-4768-3p hsa-miR-6842-3p hsa-miR-23c hsa-miR-4691-5p hsa-miR-3613-3p hsa-miR-26a-1-3p hsa-miR-502-3p hsa-miR-205-5p
